Organism: Rattus norvegicus
Source: miEAA, miRWalk GO mature

microRNAs (20):
rno-let-7a-5p, rno-let-7b, rno-let-7b-5p, rno-let-7c-5p, rno-let-7d-3p, rno-let-7i, rno-let-7i-5p, rno-miR-1-3p, rno-miR-129-5p, rno-miR-132-3p, rno-miR-138-5p, rno-miR-185-5p, rno-miR-21-5p, rno-miR-223-3p, rno-miR-290, rno-miR-320-3p, rno-miR-338-3p, rno-miR-382-5p, rno-miR-494-3p, rno-miR-92a-3p

microRNA set: GO0042995 cell projection
